Organism: Homo sapiens
Source: Gene Ontology annotations
Aspect: cellular component
Evidence codes: IDA direct assay; IEA electronic annotation; ISS sequence or structural similarity

Genes annotated directly (7):
- ANKFY1 (ankyrin repeat and FYVE domain containing 1): located in, IDA PMID:15328530
- APPL1 (adaptor protein, phosphotyrosine interacting with PH domain and leucine zipper 1): located in, ISS; IEA
- APPL2 (adaptor protein, phosphotyrosine interacting with PH domain and leucine zipper 2): located in, ISS; IEA
- CARMIL1 (capping protein regulator and myosin 1 linker 1): located in, IDA PMID:19846667
- CARMIL2 (capping protein regulator and myosin 1 linker 2): located in, IDA PMID:26578515
- CLIP1 (CAP-Gly domain containing linker protein 1): colocalizes with, IDA PMID:12433698
- MMP14 (matrix metallopeptidase 14): located in, IDA (part of epithelial cell) PMID:24859005

Further genes annotated to more specific terms (2):
CX3CR1, NUCLEOLIN

GO term: macropinosome
A membrane-bounded, uncoated intracellular vesicle formed by the process of macropinocytosis.
Identifier: GO:0044354
Parent terms: is a pinosome
Child terms with annotated genes: macropinosome membrane (2)
